positive regulation of synaptic transmission, cholinergic (GO:0032224)
Caenorhabditis elegans, WormEnrichr library Coexpression Predicted GO Biological Process 2018

Set type: genes predicted for the term from their co-expression with genes already linked to it

Genes (200):
atgp-1, mapk-15, scd-2, tax-6, pde-3, trp-1, kin-1, ccb-1, unc-44, nlg-1, unc-36, zoo-1, nca-2, unc-64, unc-9, saeg-1, mgl-3, unc-80, gbb-2, acy-2, aat-5, glr-3, unc-18, amt-3, dop-5,
cccp-1, sta-1, gar-3, sng-1, dyn-1, unc-70, mca-3, sma-9, svh-5, egl-21, ncx-4, egl-30, glr-1, cha-1, npr-3, gbb-1, madd-4, tbc-16, egl-2, cdka-1, cmk-1, trk-1, slo-2, lgc-50, unc-103,
sol-1, ckk-1, jnk-1, grk-2, npr-16, che-12, unc-43, cfi-1, F54C9.7, lin-14, unc-17, ceh-24, unc-53, lin-2, flp-1, unc-7, egl-8, kin-36, gar-2, bug-1, kin-2, plx-2, plc-1, tyra-3, unc-41,
avr-14, mec-1, lin-59, twk-17, lgc-39, klc-2, twk-39, rab-3, unc-14, ckr-2, rga-6, dop-2, cdk-14, pdfr-1, lad-2, unc-68, pkc-1, nep-2, twk-43, stn-1, tag-180, dyc-1, snt-4, madd-2, B0198.3,
ceh-18, sad-1, gpa-7, acy-3, unc-49, tmc-1, lron-14, unc-104, ptl-1, gpcp-1, unc-31, M03C11.1, gar-1, shn-1, unc-73, gpb-1, nhr-3, clip-1, unc-2, nlp-14, jph-1, tbc-8, pag-3, marc-5, rbf-1,
pde-4, F10E7.9, slo-1, gpa-3, cho-1, apa-2, rimb-1, kcc-2, frm-3, unc-58, F21D12.3, sbt-1, lgc-46, exc-5, K09E9.4, snf-11, tpa-1, ida-1, snt-3, lgc-55, dop-1, lgc-56, che-3, dop-3, daf-37,
daf-5, unc-77, klu-1, gnrr-4, unc-10, zag-1, cca-1, trp-2, egl-19, abts-3, ubc-17, cpna-5, cal-4, ubc-21, feh-1, glc-3, dlk-1, kin-29, syd-1, pde-1, dep-1, unc-82, aex-3, mgl-2, rpm-1,
syg-1, tom-1, aex-6, glr-5, cab-1, hif-1, eat-4, unc-13, jac-1, ptp-3, hda-4, qui-1, hlh-30, unc-16, acy-1, sem-4, unc-25, olrn-1, zfh-2, dgk-1, egl-10, snt-1, unc-79, camt-1, exc-7
